Set: Congenital hemolytic anemia
Species: Homo sapiens
Database: Enrichr library Jensen DISEASES
Set type: genes associated with a disease
Resource: http://diseases.jensenlab.org/

Genes (30):
- ANK1 (ankyrin 1)
- KCNE5 (potassium voltage-gated channel subfamily E regulatory subunit 5)
- HBA1 (hemoglobin subunit alpha 1)
- SPTA1 (spectrin alpha, erythrocytic 1)
- KLF1 (KLF transcription factor 1)
- GSS (glutathione synthetase)
- BPGM (bisphosphoglycerate mutase)
- ACSL4 (acyl-CoA synthetase long chain family member 4)
- AK1 (adenylate kinase 1)
- ADA (adenosine deaminase)
- G6PD (glucose-6-phosphate dehydrogenase)
- SPTB (spectrin beta, erythrocytic)
- GPI (glucose-6-phosphate isomerase)
- SLC2A1 (solute carrier family 2 member 1)
- LPIN2 (lipin 2)
- TPI1 (triosephosphate isomerase 1)
- PIEZO1 (piezo type mechanosensitive ion channel component 1 (Er blood group))
- KCNN4 (potassium calcium-activated channel subfamily N member 4)
- PGK1 (phosphoglycerate kinase 1)
- CDAN1 (codanin 1)
- SLC4A1 (solute carrier family 4 member 1 (Diego blood group))
- CD59 (CD59 molecule (CD59 blood group))
- EPB42 (erythrocyte membrane protein band 4.2)
- EPB41 (erythrocyte membrane protein band 4.1)
- SEC23B (SEC23 homolog B, COPII component)
- PKLR (pyruvate kinase L/R)
- RHAG (Rh associated glycoprotein)
- ALDOA (aldolase, fructose-bisphosphate A)
- HBA2 (hemoglobin subunit alpha 2)
- GCLC (glutamate-cysteine ligase catalytic subunit)
